Skin
Homo sapiens, Enrichr library PhenGenI Association 2021

Set type: genes mapped to variants associated with a trait
Resource: https://www.ncbi.nlm.nih.gov/gap/phegeni

Genes (10):
FCN1 HERC2 OLFM1 SLC45A2 RALY TYR XPOTP1 FANCA MC1R RPS2P1
